# ZNF600 (zinc finger protein 600)

Organism: Homo sapiens
Source: ChEA3 tissue library, breast
Content: genes co-expressed with the factor in samples of this tissue

Co-expressed genes (300):
EDRF1 ZNF563 BCL11B PHF5AP1 KLRG1 RP11-618P13.1 SPATA31G1 RPL3P11 RNF216P1 IL6STP1 ZNF610 ACAP1 RP4-635A23.3 CAMK4 TMEM170A BBIP1 SYT11 COX4I1P2 IPO5P1 CRTAM MTCO1P24 DDX59 ZNF137P THEM7P RP11-747H12.5
CHIAP2 SPATA21 HCLS1 RP11-136H13.2 FRMD4B ZNF735 OR8B7P RP11-44D5.1 HNRNPCP4 RP11-177B4.1 SFT2D3 RPSAP4 AC037459.4 PP2D1 OR8B6P RP1-13D10.3 RP3-399J4.4 CDK5R1 PIGHP1 RP1-168P16.3 VENTXP4 RP11-7F17.1 MYL6P4 GFI1 HERC3
QRSL1P3 RPL17P44 RP11-635N19.2 F11R TSEN2 RPL7L1P3 RPSAP42 TPT1P10 RPL3P7 TAF1L BP-21201H5.1 PABPC1P9 OFD1P15Y ZNF479 CARF CHRM5 AC068491.3 ZNF807P RPSAP18 VN1R46P MED11 RPL21P11 USP12PY ZNF816 ZNF195
RP11-24C14.1 DYNLT4 RP11-290D2.5 ZNF490 TNFRSF9 AC005281.1 GPATCH1 PANO1 RP11-255H23.2 EIF4EP4 RPL17P2 APOBEC3D LRRC74BNL ASTL CTC-250P20.2 RP13-235E23.1 SLC7A5P2 SNIP1 SYTL3 TPT1P7 RSPH10B HNRNPA1P34 HIC2 RP11-64C12.3 ANGPT4
C2orf92 HSPH1 ZNF836 PZP2P LA16C-60G3.7 RP1-34L19.1 CIMIP2A KIF9 AP4S1 ZNF487 HNRNPA1P21 TMEM221 MKRN9P ZNF843 KCNA7 RP11-184C23.4 NCAPH2 RP11-77K12.1 ZAP70 NPAS3 RP4-725G10.3 ZNF701 FHIP1B RP11-697H10.1 RAC1P2
GLB1L RSPH4A RFTN2 ZNF721 RP11-1174L13.2 RP11-400K9.1 SLC60A2 PDCD1 NLRP6 RP11-678L1.1 MAGEB10 RP11-574F21.3 RP11-97C18.1 SERPINB9 ZNF408 ZNF551 RPSAP74 RP1-31B8.1 SIK3 NDUFS3 RPS19P3 RP11-690I21.3 STAT4 NWD1 ZNF440
RP11-226L15.1 AP005901.1 RP11-435F17.3 AC007327.6 SETD2 TBX21 DNAJB13 BMS1P4 AL353898.1 ZNF620 RPSAP21 RP11-536C10.11 SNX32 RP11-325L12.5 GNLY SCN3B RPL23AP71 PTCH1 IL12RB1 RP11-693N9.2 KBTBD6 RBMY2FP ELMO2 ZNF835 NBPF8
AC027612.3 NECAP1 RP11-452N17.1 KCNJ14 CTD-2525I3.8 TMEM78 AC004158.1 PUS10 RP11-334A14.2 RP11-111H13.1 GZMA APLF SH2D6 ZNF845 POM121L14P TAS2R62P RC3H1 GRM6 ZNF430 RP11-481E4.1 DUSP2 MITD1 RPS7P12 RP11-574M7.2 GARIN1B
LUC7L CASS4 TPT1P14 XAGE5 IL2RB PCDHA9 CTD-2651B20.5 RP11-793H13.10 RP11-115C21.4 RP5-827C21.1 ZNF28 EEF1GP7 OR8B1P AC110926.4 NUP210L AC144530.1 RPS28 KLHL18 NAT16 RAD51 RP11-745A24.1 LAT FAM161A AC064836.3 LY6G5B
MTND5P2 TUBB4B IARS2P1 ZNF583 RPL32P34 RP11-61L23.2 FOSB RAC2 ZNF394 TEX29 RP11-216N21.2 PAPOLG OR1AB1P TPT1P9 DRC2 COX19 FCHSD1 TLL2 ETF1P2 RP1-179N16.3 ZCCHC4 LYZL6 CTD-2126E3.5 RPS20P10 GFOD2
THAP7 IFT38 DLGAP2 GCK SETD4 ZNF808 ZNF473 RPL31P58 AC016831.3 UBE2L5 MOV10L1 CYP20A1 AMZ2P2 CTD-2576D5.2 ZNG1F ZNF544 B3GALNT2 AC130360.7 RP11-536L3.4 ZNF160 ZSCAN25 MAK KIR2DL4 RP11-673E1.3 DUX4L21
RPL3P12 CCR6 RP11-38C17.1 UBQLN4P1 CTD-2062A1.2 LRP2BP AICDA RP11-397G5.2 HSPA8P11 RP11-956J14.2 KLRK1 YJU2 DUSP28 AC019109.1 AC073052.1 SON RP11-159F24.2 C12orf43 NOD2 ZNF155 AC002310.10 TAF3 PSMG4 TPRX1 EOMES
